Organism: Homo sapiens
Source: MSigDB 2026.2.Hs, GO biological process

Members (10):
FOXC1 GATA3 GTF2B H1-0 IGF1 NIBAN2 POU4F1 POU4F2 RB1 TRIM6

Gene set: GOBP_POSITIVE_REGULATION_OF_TRANSCRIPTION_REGULATORY_REGION_DNA_BINDING
positive regulation of transcription regulatory region DNA binding
Exact source: GO:2000679
